Transcription factor: ZSCAN5A (zinc finger and SCAN domain containing 5A)
Species: Homo sapiens
Database: ChEA3 tissue library, osteoblast
Content: genes co-expressed with the factor in samples of this tissue

Co-expressed genes (300):
SNX8, CENPL, BDH1, CENPB, GNG4, WDR43, TSR1, RNFT2, MYH16, MTFMT, CHAF1A, FAAP24, ALDH1L1, HMCN2, HIRIP3, CEACAM22P, NDUFV3, RP11-216M21.1, CEACAM1, GNL1, AK7, RPS6KA5, PYHIN1, FUT1, PALM3,
TLCD3B, MAP3K15, PLEKHA4, RP11-814E24.1, MYOZ3, NSG1, ZSWIM9, SLC11A1, GDF11, IGHVII-30-43, RP11-483E23.2, RPUSD4, ACBD7, ADGRV1, BTNL9, PELP1, CHRNA7, ASB3, DUX4L19, EIF4E1B, ORC4, DRAXIN, CACNG8, ARL5C, CD33,
C22orf46P, ZNF90, ANP32B, HAP1, GREB1, KLC3, POU2AF1, NECTIN4-AS1, TRAK2, AL354828.2, SLC16A10, CFAP92, STUM, PCDH11Y, ASPHD1, UTP11, MACC1, LAIR1, CFAP74, XKR4, SLC9A4, AC073065.3, ARHGAP11A, PABIR3, KSR2,
TAF3, ARHGAP11B, SAG, SCN2B, RP11-153M7.3, TCEANC2, PTPRT, MRPS5, CASP16P, PDE1B, CDC42BPG, AC243687.1, SLC5A5, C1orf115, ZNF850, NFKBIB, HNRNPA1P40, CREB3L3, RP11-849H4.2, RRP8, HBG2, DNAH3, ZAN, C12orf60, RP11-566K19.12,
CCR4, CA11, RASGRP3, AC110926.4, CENPI, MGC2752, CCL5, ORC6, RP11-10O17.1, PTAFR, CYP4F8, HP, NUDT16, MAST1, ZBTB8B, NCKAP1L, MEFV, HLA-V, SSTR2, VSIG1, IGHVII-20-3, PRRG4, TMPRSS3, MORN3, ELAVL4,
ADIPOQ, KLB, AL691477.1, CUX2, FAM153A, GFI1B, VWA5B1, P2RX5-TAX1BP3, RAB11FIP4, WDFY4, CA5A, INGX, ZC3H11D, MCF2L2, PRSS40A, GNRHR2, MUC4, HAMP, KCNJ5, RASSF3, GSG1L, TMEM145, GRIN2B, RIMS2, SBK1,
TAF15, FAM74A4, AL353898.1, CTC-539A10.7, PADI4, CACNA1D, MYO3B, DOCK8, CMSS1, NET1, FAM221A, RASAL1, RP4-701O16.5, DHODH, IFT54, REXO1L1P, DCX, HTR3E, RP11-492D6.3, RP11-331G2.6, NOP9, CHGB, SLC24A4, REDIC1, SLC34A1,
LILRA5, NPM1, SLC27A5, AC073657.1, APOBEC3A, STAP2, SLC36A2, CDK11B, SCN4A, FCN1, IYD, TNFRSF9, BCL2L14, MOGAT3, KLHL6, CABP4, FBXW4, L2HGDH, RP11-286N22.8, KIF1C, NSRP1, CTD-2521M24.4, GUSBP3, SLC14A2, CAPN11,
FGD2, SLC4A1, GRAP2, SYP, USHBP1, PSMD9, PGA3, HNRNPA1P54, LGALS9C, LCK, CR1, TMEM105, RP11-2I17.1, CYP4B1, CACNA1F, RND2, ZNF835, ITGAX, RP11-231P20.2, EPB41L4A, RP11-467J12.4, GPS2, TSR2, KIR3DX1, GXYLT1,
DNTTIP2, MROH7, CDHR4, SLC4A5, H2BC26, A2ML1, TRIM72, RP11-308D16.2, NANOG, RBM22P2, DLGAP3, MYT1L, ITGAL, YWHAQP5, NOS1, CTB-134H23.3, LIN28A, CCDC27, ZNF556, CFAP54, RP11-804M7.1, CHRNB4, HYAL4, IZUMO2, GGA2,
PTPN7, CRX, SRCIN1, DNAAF1, CYSLTR1, SPP2, FCRL2, CES3, WDR74, SPIRE2, RP11-153I24.5, AC156455.2, SLC2A7, SEMA6B, BPIFB1, SIGLEC10, DNAH2, GPATCH4, SLC52A1, AP005901.1, ASTN2, GOLGA6L2, ROCK1P1, MAP4K1, NPFFR1,
ZNF114, TMC8, CYP1A2, ONECUT1, PTPRZ1, PCSK5, ATCAY, HERC2P8, SSX2B, MFN2, TINCR, DPYSL5, SIDT1, AC009299.4, LOXHD1, VAV1, NWD1, TTC6, RASEF, SMIM31, ZNF101, OTOG, ELOCP33, RTBDN, MTND4P30
